spermatogenic failure 31
Rattus norvegicus, Rat Genome Database disease ontology annotations

A male failure due to acephalic spermatozoa that is characterized by oligozoospermia with a high proportion of acephalic sperm that has material basis in homozygous or compound heterozygous mutation in the PMFBP1 gene on chromosome 16q22.2.

Identifier: DOID:0111922
Synonyms: SPGF31
Parent terms: is a autosomal recessive disease; is a male infertility due to acephalic spermatozoa
Evidence codes: ISO sequence orthology; ISS sequence or structural similarity

Genes annotated directly (1):
- Pmfbp1 (polyamine modulated factor 1 binding protein 1): ISO from OMIM; ISO from ClinVar PMID:25741868; ISS from MouseDO
